sulfurtransferase activity
Candida dubliniensis CD36, Gene Ontology annotations

Catalysis of the transfer of sulfur atoms from one compound (donor) to another (acceptor).

Identifier: GO:0016783
Synonyms: sulphurtransferase activity
Parent terms: is a transferase activity, transferring sulphur-containing groups
Child terms with annotated genes: lipoate synthase activity (1)
Aspect: molecular function
Evidence codes: IEA electronic annotation

Genes annotated directly (2):
- CD36_13300 (tRNA-5-taurinomethyluridine 2-sulfurtransferase): enables, IEA
- CD36_24030 (thiosulfate sulfurtransferase): enables, IEA

Further genes annotated to more specific terms (1):
LAB5
